Organism: Caenorhabditis elegans
Source: Alliance of Genome Resources disease annotations
Evidence codes: IEA electronic annotation

Associated genes (1):
- suco-1 (SUN domain-containing protein): implicated via orthology, IEA based on Suco (Mmu)

Disease: osteogenesis imperfecta type 5
An osteogenesis imperfecta that has material basis in mutation in the IFITM5 gene on chromosome 11p15.
Identifier: DOID:0110344
Synonyms: IFITM5-RELATED CONDITION; OI5; OI, TYPE V; osteogenesis imperfecta type V
Parent terms: is a autosomal dominant disease; is a osteogenesis imperfecta
